# dimethylallyltranstransferase activity

Organism: Arabidopsis thaliana
Source: Gene Ontology annotations
Aspect: molecular function
Evidence codes: EXP inferred from experiment; IBA biological aspect of ancestor; IDA direct assay; IEA electronic annotation

Catalysis of the reaction: dimethylallyl diphosphate + isopentenyl diphosphate = (2E)-geranyl diphosphate + diphosphate.

Genes annotated directly (6):
- GGR (geranylgeranyl reductase): contributes to, IDA PMID:19482937
- FPS1 (farnesyl diphosphate synthase 1): enables, IDA PMID:23145086; IEA; IBA
- GGPS4 (geranylgeranyl pyrophosphate synthase 4): enables, EXP PMID:10759500; EXP PMID:23729351; IEA
- FPS2 (farnesyl diphosphate synthase 2): enables, IDA PMID:23145086; IEA; IBA
- GGPS1 (geranylgeranyl pyrophosphate synthase 1): enables, IDA PMID:19482937; IEA
- GPS1 (geranyl diphosphate synthase 1): enables, IDA PMID:11069698

Genes annotated directly: enables, IEA (9):
AT2G18620 GGPS3 AT3G14510 AT3G32040 AT3G29430 AT3G20160 AT3G14530 GGPS2 GGPS6

Identifier: GO:0004161
Synonyms: dimethylallyltransferase activity; geranyl diphosphate synthase activity
Parent terms: is a prenyl diphosphate synthase activity
